Organism: Homo sapiens
Source: miEAA, GO Annotations indirect mature

microRNAs (98):
hsa-let-7b-5p hsa-miR-101-3p hsa-miR-1182 hsa-miR-1207-5p hsa-miR-122-5p hsa-miR-1226-3p hsa-miR-1245a hsa-miR-1252-5p hsa-miR-1255a hsa-miR-1255b-5p hsa-miR-1266-5p hsa-miR-1277-5p hsa-miR-128-3p hsa-miR-134-5p hsa-miR-138-5p hsa-miR-143-3p hsa-miR-144-3p hsa-miR-146a-5p hsa-miR-16-5p hsa-miR-17-5p hsa-miR-181a-5p hsa-miR-190a-3p hsa-miR-192-5p hsa-miR-193b-3p hsa-miR-197-3p
hsa-miR-215-5p hsa-miR-218-5p hsa-miR-221-3p hsa-miR-223-5p hsa-miR-24-3p hsa-miR-3064-5p hsa-miR-3118 hsa-miR-3149 hsa-miR-3153 hsa-miR-3157-5p hsa-miR-3161 hsa-miR-3164 hsa-miR-3180-5p hsa-miR-329-3p hsa-miR-335-5p hsa-miR-33a-3p hsa-miR-342-3p hsa-miR-346 hsa-miR-3605-5p hsa-miR-362-3p hsa-miR-3620-3p hsa-miR-3682-3p hsa-miR-3941 hsa-miR-410-3p hsa-miR-422a
hsa-miR-4307 hsa-miR-4311 hsa-miR-4323 hsa-miR-4501 hsa-miR-4643 hsa-miR-466 hsa-miR-4691-3p hsa-miR-4712-3p hsa-miR-4733-3p hsa-miR-4744 hsa-miR-4758-3p hsa-miR-4762-5p hsa-miR-4770 hsa-miR-4789-3p hsa-miR-484 hsa-miR-498-5p hsa-miR-4999-3p hsa-miR-5011-5p hsa-miR-505-3p hsa-miR-511-3p hsa-miR-512-5p hsa-miR-520a-5p hsa-miR-525-5p hsa-miR-526b-5p hsa-miR-532-5p
hsa-miR-548e-5p hsa-miR-5584-5p hsa-miR-578 hsa-miR-603 hsa-miR-6088 hsa-miR-6730-5p hsa-miR-6733-5p hsa-miR-6739-5p hsa-miR-6740-3p hsa-miR-6758-5p hsa-miR-6760-3p hsa-miR-6776-3p hsa-miR-6820-3p hsa-miR-6835-3p hsa-miR-6856-5p hsa-miR-6867-5p hsa-miR-6873-5p hsa-miR-7112-3p hsa-miR-769-5p hsa-miR-8066 hsa-miR-8068 hsa-miR-8485 hsa-miR-92b-3p

microRNA set: establishment of protein localization to telomere (GO:0070200)
